decreased circulating pituitary hormone level
Mus musculus, Mouse Genome Informatics, Mammalian Phenotype annotations of single-gene genotypes

less than expected concentration of any of the pituitary hormones found in the blood

Identifier: MP:0005118
Synonyms: reduced circulating pituitary hormone level
Parent terms: is a decreased pituitary hormone level; is a abnormal circulating pituitary hormone level; is a decreased circulating hormone level
Child terms with annotated genes: decreased circulating adrenocorticotropin level (11); decreased circulating luteinizing hormone level (22); decreased circulating follicle stimulating hormone level (30); decreased circulating thyroid-stimulating hormone level (6); decreased circulating growth hormone level (17); decreased circulating prolactin level (21)

Genes whose perturbation gives this phenotype (1):
- a (nonagouti): A<w-J>/A<w-J> PMID:9877102

Further genes annotated to more specific terms (85):
- Acvr2a (activin receptor IIA)
- Adcyap1 (adenylate cyclase activating polypeptide 1)
- Amh (anti-Mullerian hormone)
- Ar (androgen receptor)
- Avpr1b (arginine vasopressin receptor 1B)
- Brs3 (bombesin-like receptor 3)
- Cdk4 (cyclin dependent kinase 4)
- Cga (glycoprotein hormones, alpha subunit)
- Chd7 (chromodomain helicase DNA binding protein 7)
- Clock (clock circadian regulator)
- Cort (cortistatin)
- Cpe (carboxypeptidase E)
- Crebrf (CREB3 regulatory factor)
- Crtc1 (CREB regulated transcription coactivator 1)
- Ddx20 (DEAD box helicase 20)
- Dio3 (deiodinase, iodothyronine type III)
- Drd2 (dopamine receptor D2)
- Esr1 (estrogen receptor 1 (alpha))
- Fgf21 (fibroblast growth factor 21)
- Foxn1 (forkhead box N1)
- Fshb (follicle stimulating hormone beta)
- Ggt1 (gamma-glutamyltransferase 1)
- Ghr (growth hormone receptor)
- Ghrhr (growth hormone releasing hormone receptor)
- Gnrh1 (gonadotropin releasing hormone 1)
- Gnrhr (gonadotropin releasing hormone receptor)
- Hmx2 (H6 homeobox 2)
- Hmx3 (H6 homeobox 3)
- Igf1 (insulin-like growth factor 1)
- Igsf1 (immunoglobulin superfamily, member 1)
- Inha (inhibin alpha)
- Irs2 (insulin receptor substrate 2)
- Jund (jun D proto-oncogene, AP-1 transcription factor subunit)
- Kiss1 (KiSS-1 metastasis-suppressor)
- Kiss1r (KISS1 receptor)
- Lats1 (large tumor suppressor)
- Lep (leptin)
- Lhcgr (luteinizing hormone/choriogonadotropin receptor)
- Lhx3 (LIM homeobox protein 3)
- Lif (leukemia inhibitory factor)
- Lin28a (lin-28 homolog A)
- Mark2 (MAP/microtubule affinity regulating kinase 2)
- Mboat4 (membrane bound O-acyltransferase domain containing 4)
- Mir205 (microRNA 205)
- Mir205hg (Mir205 host gene)
- Mirc33
- Nhlh2 (nescient helix loop helix 2)
- Nos1 (nitric oxide synthase 1, neuronal)
- Npc1 (NPC intracellular cholesterol transporter 1)
- Npepps (aminopeptidase puromycin sensitive)
- Nr1h3 (nuclear receptor subfamily 1, group H, member 3)
- Nr3c1 (nuclear receptor subfamily 3, group C, member 1)
- Ntrk2 (neurotrophic tyrosine kinase, receptor, type 2)
- Otx2 (orthodenticle homeobox 2)
- Pax6 (paired box 6)
- Pcsk1 (proprotein convertase subtilisin/kexin type 1)
- Pde8b (phosphodiesterase 8B)
- Pgr (progesterone receptor)
- Phf6 (PHD finger protein 6)
- Pomc (pro-opiomelanocortin-alpha)
- Pou1f1 (POU domain, class 1, transcription factor 1)
- Prl (prolactin)
- Prop1 (paired like homeodomain factor 1)
- Ptger1 (prostaglandin E receptor 1 (subtype EP1))
- Ptger3 (prostaglandin E receptor 3 (subtype EP3))
- Rims2 (regulating synaptic membrane exocytosis 2)
- Serp1 (stress-associated endoplasmic reticulum protein 1)
- Sirt1 (sirtuin 1)
- Six6 (sine oculis-related homeobox 6)
- Slc30a10 (solute carrier family 30, member 10)
- Socs2 (suppressor of cytokine signaling 2)
- Sod1 (superoxide dismutase 1, soluble)
- Sst (somatostatin)
- Tac2 (tachykinin 2)
- Tacr2 (tachykinin receptor 2)
- Tacr3 (tachykinin receptor 3)
- Tbx19 (T-box 19)
- Tnfaip3 (tumor necrosis factor, alpha-induced protein 3)
- Trh (thyrotropin releasing hormone)
- Trhr (thyrotropin releasing hormone receptor)
- Trpc5 (transient receptor potential cation channel, subfamily C, member 5)
- Ube2q1 (ubiquitin-conjugating enzyme E2Q family member 1)
- Usp26 (ubiquitin specific peptidase 26)
- Vgf (VGF nerve growth factor inducible)
- Vip (vasoactive intestinal polypeptide)
